Gene list: Postlaminectomy syndrome
Species: Homo sapiens
Database: Enrichr library PheWeb 2019
Set type: genes mapped to variants associated with a trait
Resource: http://pheweb.sph.umich.edu/

Genes (16):
ANKRD50, ATF6, ATP2B3, BCL11B, CCDC136, CPT1A, DSEL, FHIT, FTCDNL1, FYB1, GPAT3, GPD1L, IGSF22, KL, PDS5B, PSD3
